GO term: protein localization to centrosome
Species: Drosophila melanogaster
Database: Gene Ontology annotations
Description: A process in which a protein is transported to, or maintained at, the centrosome.
Identifier: GO:0071539
Synonyms: protein localisation to centrosome
Parent terms: is a protein localization to microtubule organizing center
Child terms with annotated genes: protein localization to pericentriolar material (1)
Aspect: biological process
Evidence codes: IMP mutant phenotype

Genes annotated directly (3):
- jub (Ajuba LIM protein): involved in, IMP PMID:21402878
- Cnb (Centrobin): involved in, IMP PMID:23354166
- Sas-6 (Spindle assembly abnormal 6): involved in, IMP (has input Gorab) PMID:33704067

Further genes annotated to more specific terms (1):
Sas-4
